Organism: Homo sapiens
Source: Enrichr library Rare Diseases AutoRIF ARCHS4 Predictions
Set type: genes associated with a disease
Resource: https://amp.pharm.mssm.edu/geneshot/

Genes (200):
ABCD1, ACP2, ACP5, ADA2, ALDH4A1, ANAPC2, ANPEP, AP1B1, AP5B1, AP5Z1, APH1A, APOBR, APOC1, ARAP1, ARHGAP27, ARHGAP30, ARHGAP4, ARHGAP45, ARHGEF11, ARRB2, AXIN1, BCL3, C1QA, C1QC, C3AR1,
C5AR1, C8A, CAPG, CAPZB, CCR1, CCR5, CD14, CD163, CD68, CEBPB, CHMP4B, CLCN7, CMKLR1, CREG1, CSF1R, CSK, CTDSP1, CTSB, CTSD, CTSH, CTSZ, CYBA, CYP27A1, CYP4F2, CYTH4,
DENND4B, DGKZ, DNM2, DPP7, EFHD2, EHBP1L1, EHD1, ELF4, ELL, EMILIN2, EML3, FBP1, FBRS, FCGRT, FERMT3, FGR, FLVCR2, FMNL1, FURIN, GAA, GAK, GLYCTK, GMIP, GNAI2, GPSM3,
GPX1, GRAMD1A, GRAMD4, GRINA, GRK2, GRK6, GRN, HCK, HK3, HLA-A, HLA-B, IFI30, IFNGR2, IL10RA, IL13RA1, ISY1-RAB43, ITGAM, ITGAX, KCNAB2, KCNQ1, KLF13, KLF16, LAMP1, LAPTM5, LGALS9,
LGMN, LILRB2, LILRB3, LILRB4, LRRC25, MAN2B1, MAP3K11, MAPKAPK2, MGAT1, MMP9, MOGS, MPEG1, MVP, MYD88, MYO9B, NADK, NAGLU, NCF4, NFKB2, NINJ1, NPL, NRROS, NUCB1, OGFR, OTC,
PACSIN2, PARP10, PCK2, PIK3R5, PILRA, PLCB2, PLEKHM2, PLEKHO1, PLEKHO2, PNPLA6, PPM1M, PPP1R18, PPP6R1, PRKCD, PSAP, RAB20, RAB35, RAB5C, RAPGEF1, RELB, RHOG, RIN3, RNASE1, RPS6KA1, RXRA,
SBNO2, SDF4, SECTM1, SELENOP, SEPTIN9, SH3BP1, SHKBP1, SIGLEC1, SIGLEC9, SIPA1, SIRPA, SLC15A3, SLC36A1, SLC43A2, SLC66A2, SLC7A7, SPI1, STAB1, STAT6, STK40, STXBP2, SUN2, TCIRG1, THEMIS2, TICAM1,
TLR2, TMBIM1, TMEM127, TNFRSF14, TNFRSF1A, TNFRSF1B, TNFSF12, TNIP1, TOM1, TPCN1, TRAPPC14, TWF2, TYK2, TYMP, TYROBP, UNC93B1, UPF1, USF2, VASP, VSIR, WAS, WDR81, XXBAC-BPG116M5.17, ZNF710, ZYX

Gene set: Nasopharyngeal cancer childhood
